PMC3009535__F3
Homo sapiens, Harmonizome dataset PFOCR Pathway Figure Associations 2024

Functional module of the CXC chemokine pathway uniquely identified by NeMo (Pathway Figure Optical Character Recognition, )

Study: PMC3009535
Link: https://pfocr.wikipathways.org/figures/PMC3009535__F3.html
Set type: pathway
Association: protein-pathway associations extracted from figures in published literature
Measurement: association by literature curation

Genes (14):
- GNA13 (G protein subunit alpha 13)
- PLA2G4A (phospholipase A2 group IVA)
- PLA2G2D (phospholipase A2 group IID)
- PLA2G6 (phospholipase A2 group VI)
- GNA11 (G protein subunit alpha 11)
- PLA2G2A (phospholipase A2 group IIA)
- PRKCD (protein kinase C delta)
- PLA2G5 (phospholipase A2 group V)
- PRKCA (protein kinase C alpha)
- PLA2G2E (phospholipase A2 group IIE)
- GNA12 (G protein subunit alpha 12)
- PLA2G10 (phospholipase A2 group X)
- PLA2G2F (phospholipase A2 group IIF)
- PLA2G3 (phospholipase A2 group III)
